Set: abnormality of the cerebrum
Species: Homo sapiens
Database: Harmonizome dataset GWASdb SNP-Phenotype Associations
Description: An abnormality of the telencephalon, which is also known as the cerebrum. (Human Phenotype Ontology, HP_0002060)
Link: http://jjwanglab.org/gwasdb/gwasdb2/gwasdb2/go_trait/HP:0002060
Set type: phenotype
Association: gene-phenotype associations by manual GWAS curation
Measurement: genetic association by data aggregation from genome-wide association and other genetic association studies

Genes (253):
HLA-DRA, NOTCH4, HLA-DPA1, WNT16, FAM3C, TRIM65, GMDS, TNPO3, STAT4, LOC100128714, TRIM47, SOX5, PSORS1C1, CPED1, AGER, TNXB, CD247, GNL3, TNIP1, GPCPD1, HLA-DPB1, WBP2, SETBP1, NPAS3, HSPA1L,
WDR41, WHR1, HLA-DQB2, PDCD11, MSH5, GRB10, TSBP1, ADAMTS9-AS2, ADAMTS18, PRRC2A, FBF1, EPS15L1, FTO, CAMK2D, MRPL38, NT5C2, PMF1, UNC13D, COL25A1, CRBN, LPP, OPCML, MTHFD1, PTGDR, CDH18,
DYSF, ACOX1, KIAA1549, AMZ2P1, CALHM1, CYP4Z2P, SMAD3, SYN2, PRDM16, TRPM1, CNDP2, DGKQ, RBMS3, ASAP1, PPP1R36, ZNF423, CNNM2, CHL1, LEPROTL1, SLIT3, FOXP2, CYP4B1, XPNPEP1, ITGA9, GALNT17,
PITRM1, CNTNAP2, CACNA2D1, PDZD2, LRRC4C, IGSF21, KIRREL3, LOC285692, DNAH9, LOC100288728, DHX57, GEMIN6, MAP3K1, APBB2, SLC25A44, GNG12, RBFOX1, ICA1L, GNA13, GLRX3, KCNK2, NCOA2, SFSWAP, CALCRL, PPM1H,
MYO7B, FHOD3, TRIM67, PTPRZ1, ARMC9, PCGF6, TSPAN16, RNF144B, IRAK2, MYO6, NOL10, PRKAB1, CHODL, FHIT, ERCC6, COLGALT2, SH3PXD2A, C1QB, SRSF7, LRRTM4, CARF, SUSD3, CADPS2, AK9, FBXO32,
LOC100505841, HPGDS, EFEMP1, GALM, WASF3, RHBDD1, SEMA6D, LRFN2, PMEL, LIMS2, IL21R, ADAMTS16, DOK6, PPP1R16B, CARS1, STX8, LOC646730, KDM4C, CDH13, IL12RB2, EEPD1, UNQ6494, TEX41, SLC35F3, BAZ1A,
CCDC7, CD226, SLC8B1, TPCN1, NAP1L4, PLCB1, FRMD4A, AGBL1, GPC5, LIMCH1, TAFA2, ACADSB, FGD4, ITGB1, BCKDHB, SOBP, FCHSD2, ESRRG, NUDT1, PIK3C2G, TET3, ENOX1, CCDC125, PRKG1, SERINC5,
CDK14, RAB20, CELSR1, BIN1, ERC2, NEB, MFSD12, LGALS9, LRP1B, CACNB2, ZNF264, RIF1, LSP1, CDK2, TSEN15, ANKRD33B, MACROD2, RORA, LRIG1, HS6ST3, COBL, DLGAP1, MGST2, TCERG1L, ARK2C,
XKR4, MEIS2, TGFBR3, DOCK1, ZFYVE28, DPP10, ADCY2, SHISA6, SLC9A2, TENM4, OR1D2, CTBP2, CORIN, MYOC, ACSL1, RMDN2, LNX1, DMGDH, FLJ40288, CCDC60, SYN3, ZC3H6, DHX29, DACH1, TSPOAP1,
TTLL9, SPAG16, SDK1, RAB5B, KLB, CCDC102B, ZNF804A, SH3BP1, TMEM181, MSRA, DAP, DNAH5, PTPRM, DTNB, SENP7, GLB1, ACSM5, CCDC40, PTCH1, PSMC5, FBXO10, FTSJ3, SGPP2, FBXO5, SACM1L,
PDE11A, EFCAB11, NFIB
